# NONHSAG000061

Organism: Homo sapiens
Source: miEAA, NPInter mature

microRNAs (2):
- hsa-miR-3184-3p
- hsa-miR-520f-3p
